# neurodevelopmental disorder with motor and language delay, ocular defects, and brain abnormalities

Organism: Homo sapiens
Source: Alliance of Genome Resources disease annotations
Evidence codes: IAGP association of genotype and phenotype; IEA electronic annotation

An autosomal recessive intellectual developmental disorder that is characterized by the onset of features in infancy or early childhood and that has material basis in homozygous or compound heterozygous mutation in the INTS11 gene on chromosome 1p36.

Associated genes (1):
- INTS11 (integrator complex subunit 11): implicated via orthology, IEA based on IntS11 (Dme) | implicated, IAGP

Identifier: DOID:0081387
Synonyms: NEDMLOB
Parent terms: is a autosomal recessive intellectual developmental disorder
